GO term: endoplasmic reticulum tubular network membrane
Species: Dictyostelium discoideum
Database: Gene Ontology annotations
Description: The membrane of the endoplasmic reticulum tubular network.
Identifier: GO:0098826
Parent terms: is a endoplasmic reticulum membrane; part of endoplasmic reticulum tubular network
Aspect: cellular component
Evidence codes: IEA electronic annotation

Genes annotated directly (1):
- DDB_G0289961 (transmembrane protein): located in, IEA
